Organism: Homo sapiens
Source: Harmonizome dataset HMDB Metabolites of Enzymes
Set type: metabolite
Association: protein-metabolite associations by manual literature curation
Measurement: association by literature curation

Genes (34):
- CD36 (CD36 molecule (CD36 blood group))
- MGLL (monoglyceride lipase)
- PLB1 (phospholipase B1)
- LIPA (lipase A, lysosomal acid type)
- APOA4 (apolipoprotein A4)
- MOGAT2 (monoacylglycerol O-acyltransferase 2)
- PNLIPRP1 (pancreatic lipase related protein 1)
- MTTP (microsomal triglyceride transfer protein)
- CPT2 (carnitine palmitoyltransferase 2)
- APOC3 (apolipoprotein C3)
- APOB (apolipoprotein B)
- LIPF (lipase F, gastric type)
- PNLIP (pancreatic lipase)
- MOGAT3 (monoacylglycerol O-acyltransferase 3)
- DGAT2 (diacylglycerol O-acyltransferase 2)
- PNLIPRP2 (pancreatic lipase related protein 2 (gene/pseudogene))
- P4HB (prolyl 4-hydroxylase subunit beta)
- SLC27A1 (solute carrier family 27 member 1)
- PNPLA3 (patatin like domain 3, 1-acylglycerol-3-phosphate O-acyltransferase)
- LIPE (lipase E, hormone sensitive type)
- MOGAT1 (monoacylglycerol O-acyltransferase 1)
- DGAT1 (diacylglycerol O-acyltransferase 1)
- CPT1B (carnitine palmitoyltransferase 1B)
- PNPLA4 (patatin like domain 4, phospholipase and triacylglycerol lipase)
- CEL (carboxyl ester lipase)
- CES1 (carboxylesterase 1)
- LPL (lipoprotein lipase)
- APOA5 (apolipoprotein A5)
- CPT1A (carnitine palmitoyltransferase 1A)
- LIPC (lipase C, hepatic type)
- APOE (apolipoprotein E)
- CETP (cholesteryl ester transfer protein)
- APOA1 (apolipoprotein A1)
- LIPG (lipase G, endothelial type)

Gene list: TG(20:4(5Z,8Z,11Z,14Z)/20:3n6/o-18:0)
Link: http://www.hmdb.ca/metabolites/HMDB54220
